plexiform neurofibroma
Drosophila melanogaster, Alliance of Genome Resources disease annotations

A type of neurofibroma manifesting as a diffuse overgrowth of subcutaneous tissue, usually involving the face, scalp, neck, and chest but occasionally occurring in the abdomen or pelvis. The tumors tend to progress, and may extend along nerve roots to eventually involve the spinal roots and spinal cord. This process is almost always a manifestation of NEUROFIBROMATOSIS 1. (From Adams et al., Principles of Neurology, 6th ed, p1016; J Pediatr 1997 Nov;131(5):678-82)

Identifier: DOID:5151
Synonyms: Elephantiasis Neuromatosis; Pachydermatocele; Plexiform Neurofibromas; Plexiform Neuroma; Plexiform Neuromas; Tumor Royale
Parent terms: is a neurofibroma
Evidence codes: IEA electronic annotation

Associated genes (1):
- Nf1 (Neurofibromin 1): implicated via orthology, IEA based on NF1 (Hsa)
